Factor: pho (pleiohomeotic) (part 2 of 3)
Species: Drosophila melanogaster
Database: GTRD 18.06
Method: at least one ChIP-seq meta-cluster of the factor in the promoter, -1000 to +100 bp from the transcription start site

Bound genes, continued:
CG5112, CG5114, CG5116, CG5122, CG5126, CG5131, CG5139, CG5149, CG5151, CG5174, CG5180, CG5191, CG5196, CG5199, CG5214, CG5235, CG5245, CG5254, CG5255, CG5273, CG5276, CG5281, CG5282, CG5292, CG5323,
CG5335, CG5339, CG5346, CG5359, CG5376, CG5381, CG5390, CG5397, CG5412, CG5435, CG5439, CG5440, CG5445, CG5446, CG5447, CG5455, CG5478, CG5498, CG5500, CG5506, CG5509, CG5510, CG5515, CG5516, CG5532,
CG5543, CG5554, CG5555, CG5556, CG5567, CG5569, CG5577, CG5597, CG5611, CG5639, CG5641, CG5653, CG5674, CG5715, CG5721, CG5726, CG5727, CG5742, CG5746, CG5756, CG5757, CG5767, CG5773, CG5776, CG5793,
CG5805, CG5808, CG5815, CG5823, CG5846, CG5853, CG5854, CG5861, CG5877, CG5885, CG5886, CG5888, CG5890, CG5902, CG5910, CG5913, CG5916, CG5934, CG5938, CG5946, CG5953, CG5961, CG5973, CG5986, CG5989,
CG6005, CG6006, CG6013, CG6015, CG6023, CG6028, CG6040, CG6051, CG6052, CG6055, CG6073, CG6094, CG6106, CG6118, CG6136, CG6142, CG6144, CG6153, CG6154, CG6178, CG6179, CG6180, CG6184, CG6195, CG6204,
CG6220, CG6230, CG6231, CG6254, CG6282, CG6290, CG6293, CG6294, CG6296, CG6299, CG6324, CG6333, CG6345, CG6398, CG6409, CG6415, CG6418, CG6420, CG6421, CG6424, CG6425, CG6426, CG6428, CG6441, CG6443,
CG6454, CG6465, CG6470, CG6472, CG6479, CG6497, CG6550, CG6565, CG6567, CG6574, CG6583, CG6592, CG6621, CG6650, CG6654, CG6659, CG6661, CG6664, CG6678, CG6683, CG6685, CG6688, CG6693, CG6695, CG6696,
CG6700, CG6701, CG6707, CG6724, CG6729, CG6749, CG6753, CG6761, CG6766, CG6769, CG6785, CG6788, CG6791, CG6805, CG6833, CG6836, CG6878, CG6891, CG6923, CG6927, CG6928, CG6931, CG6951, CG6959, CG6961,
CG6966, CG6980, CG6983, CG6984, CG6985, CG7006, CG7011, CG7024, CG7029, CG7044, CG7054, CG7069, CG7071, CG7083, CG7091, CG7101, CG7110, CG7115, CG7120, CG7126, CG7130, CG7133, CG7135, CG7139, CG7148,
CG7166, CG7168, CG7182, CG7208, CG7213, CG7218, CG7220, CG7222, CG7231, CG7239, CG7246, CG7271, CG7272, CG7275, CG7289, CG7295, CG7326, CG7335, CG7352, CG7366, CG7368, CG7369, CG7377, CG7378, CG7379,
CG7381, CG7382, CG7394, CG7420, CG7430, CG7453, CG7483, CG7484, CG7488, CG7492, CG7497, CG7506, CG7509, CG7518, CG7519, CG7523, CG7536, CG7544, CG7546, CG7548, CG7550, CG7556, CG7564, CG7579, CG7582,
CG7600, CG7601, CG7627, CG7632, CG7639, CG7646, CG7650, CG7655, CG7656, CG7668, CG7675, CG7685, CG7692, CG7702, CG7715, CG7720, CG7728, CG7737, CG7739, CG7744, CG7745, CG7747, CG7766, CG7772, CG7778,
CG7781, CG7785, CG7789, CG7800, CG7840, CG7841, CG7849, CG7872, CG7878, CG7879, CG7884, CG7896, CG7903, CG7914, CG7920, CG7943, CG7950, CG7953, CG7963, CG7966, CG7968, CG7970, CG7974, CG7985, CG7987,
CG7988, CG7990, CG7991, CG7997, CG8001, CG8003, CG8004, CG8006, CG8010, CG8026, CG8031, CG8032, CG8034, CG8036, CG8043, CG8051, CG8060, CG8064, CG8067, CG8079, CG8089, CG8097, CG8132, CG8135, CG8142,
CG8149, CG8152, CG8155, CG8170, CG8172, CG8176, CG8180, CG8187, CG8188, CG8202, CG8204, CG8206, CG8230, CG8243, CG8249, CG8272, CG8281, CG8289, CG8298, CG8300, CG8301, CG8306, CG8312, CG8314, CG8319,
CG8320, CG8321, CG8343, CG8349, CG8353, CG8360, CG8366, CG8372, CG8379, CG8388, CG8389, CG8399, CG8401, CG8407, CG8414, CG8420, CG8460, CG8468, CG8475, CG8478, CG8483, CG8490, CG8492, CG8500, CG8501,
CG8508, CG8516, CG8520, CG8526, CG8531, CG8541, CG8545, CG8547, CG8564, CG8568, CG8569, CG8586, CG8611, CG8613, CG8617, CG8620, CG8635, CG8642, CG8668, CG8675, CG8677, CG8679, CG8726, CG8728, CG8736,
CG8740, CG8745, CG8765, CG8774, CG8777, CG8778, CG8788, CG8814, CG8818, CG8833, CG8834, CG8839, CG8841, CG8851, CG8858, CG8861, CG8870, CG8888, CG8891, CG8892, CG8908, CG8924, CG8929, CG8944, CG8945,
CG8950, CG8952, CG8993, CG9003, CG9004, CG9008, CG9016, CG9030, CG9044, CG9062, CG9067, CG9068, CG9084, CG9095, CG9107, CG9114, CG9121, CG9130, CG9132, CG9133, CG9135, CG9147, CG9150, CG9154, CG9166,
CG9168, CG9171, CG9173, CG9175, CG9205, CG9213, CG9222, CG9231, CG9240, CG9263, CG9265, CG9269, CG9281, CG9300, CG9302, CG9313, CG9328, CG9330, CG9331, CG9344, CG9346, CG9356, CG9368, CG9391, CG9393,
CG9394, CG9399, CG9406, CG9410, CG9416, CG9426, CG9427, CG9444, CG9445, CG9449, CG9451, CG9467, CG9471, CG9483, CG9485, CG9497, CG9500, CG9503, CG9514, CG9515, CG9536, CG9547, CG9577, CG9578, CG9582,
CG9586, CG9588, CG9609, CG9624, CG9626, CG9630, CG9631, CG9632, CG9636, CG9641, CG9643, CG9662, CG9663, CG9672, CG9673, CG9674, CG9676, CG9689, CG9691, CG9702, CG9705, CG9706, CG9727, CG9737, CG9743,
CG9747, CG9752, CG9759, CG9776, CG9782, CG9784, CG9795, CG9801, CG9815, CG9839, CG9849, CG9853, CG9875, CG9876, CG9890, CG9896, CG9899, CG9902, CG9920, CG9922, CG9932, CG9948, CG9951, CG9967, CG9986,
CG9988, CG9997, Charon, chas, ChAT, chb, Chc, Chchd2, Chchd3, Chd1, CheA29a, CheA56a, CheB38c, CheB42c, CheB93b, cher, CHES-1-like, chic, chico, chif, chinmo, chk, CHKov1, CHKov2, ChLD3,
chm, Chmp1, CHMP2B, chn, Chpf, chrb, Chro, ChT, Cht11, Cht12, Cht2, Cht6, Cht7, Cht8, ci, CIA30, Ciao1, CIAPIN1, cib, cic, cid, cin, cindr, Cip4, Cirl,
Cisd2, Ciz1, ck, ckd, CkIalpha, CkIIalpha, CkIIbeta, CkIIbeta2, ckn, Cks30A, Cks85A, cl, Clamp, Claspin, Clbn, Clc, ClC-a, ClC-b, ClC-c, Clic, CLIP-190, Cln7, ClpP, ClpX, clu,
cmb, cmet, Cmpk, cn, cN-IIIB, Cnb, CNBP, cnc, CngA, Cngl, cni, cnir, CNMaR, cnn, cno, Cnot4, CNPYb, CNT2, Cnx99A, Coa7, Cog1, Cog2, Cog3, Cog4, Cog7,
coil, cola, cold, colt, comm, comt, Con, cona, Cont, conv, Coq2, Coq3, Coq4, Coq8, cora, CoRest, Corin, corn, coro, corolla, cort, Cortactin, corto, cos, Cox11,
Cox17, COX4, COX5A, COX5B, COX5BL, COX6B, COX7A, COX7AL2, COX7B, COX7C, COX8, Cp110, Cp16, Cp18, Cp190, Cp38, cpa, cpb, Cpes, Cph, cpo, Cpr, Cpr12A, Cpr23B, Cpr30F,
Cpr47Ea, Cpr47Ee, Cpr49Ah, Cpr50Cb, Cpr51A, Cpr56F, Cpr62Ba, Cpr62Bb, Cpr64Aa, Cpr64Ab, Cpr64Ac, Cpr64Ad, Cpr65Aw, Cpr65Ax2, Cpr65Ay, Cpr65Az, Cpr72Ea, Cpr72Ec, Cpr76Ba, Cpr76Bb, Cpr76Bc, Cpr92A, Cpr97Ea, Cpsf100, Cpsf160,
Cpsf6, Cpsf73, CPT2, cpx, CR10032, CR10102, CR10991, CR12842, CR15280, CR15345, CR15821, CR18217, CR31032, CR32511, CR33222, CR33318, CR33629, CR40450, CR41379, CR42490, CR42875, CR43080, CR43096, CR43142, CR43158,
CR43240, CR43309, CR43441, CR43687, CR43727, CR43734, CR44706, CR44906, CR45458, CR45499, CR45716, CR45879, CR46027, Crag, CRAT, crb, crc, CrebB, Creld, Crk, crm, croc, crok, crol, CROT,
crp, crq, Crtc, cry, Csk, Csl4, CSN3, CSN4, CSN5, CSN6, CSN8, Csp, CstF64, csw, ct, CtBP, CTCF, Ctf4, Ctl1, Ctl2, Ctns, ctp, Ctr1A, Ctr9, ctrip,
CtsB, CtsF, CtsL1, CtsL3, CtsL4, Ctu1, cu, Cubn2, cue, cuff, Cul1, Cul2, Cul3, Cul4, Cul5, Culd, cup, cutlet, cv-2, cv-c, cwo, cyc, CycA, CycB, CycB3,
CycE, CycG, CycJ, CycT, Cyfip, CYLD, Cyp1, Cyp18a1, Cyp303a1, Cyp304a1, Cyp308a1, Cyp317a1, cyp33, Cyp4ad1, Cyp4d1, Cyp4d2, Cyp4p1, Cyp6a17, Cyp6a19, Cyp6a22, Cyp6t3, Cyp6u1, Cyp9f2, cype, Cypl,
CysRS, cyst, cysu, Cyt-b5, Cyt-c-d, D, D1, D12, D19B, D2hgdh, d4, da, DAAM, Daao1, Daao2, Dab, dac, dachs, Dad, daed, dah, dan, danr, dap, dar1,
dare, Dark, dati, daw, Daxx, Dbct, dbe, Dbp21E2, dbr, Dbx, DCAF12, Dci, dco, Dcp-1, DCP1, Dcps, Dcr-1, Dcr-2, DCTN1-p150, DCTN3-p24, DCTN4-p62, DCTN6-p27, Dd, Ddc, Ddr,
Ddx1, Deaf1, dec, DEF8, Dek, Delta, deltaCOP, Den1, DENR, Der-1, Der-2, Desat1, Desat2, Det, Df31, Dfd, Dg, dgo, dgrn, dgt1, dgt2, dgt3, dgt5, Dh31, Dh31-R,
Dh44, Dh44-R2, Dhc16F, Dhc36C, Dhc64C, Dhc93AB, Dhc98D, dhd, Dhit, DhpD, Dhpr, Dhps, dia, Diap1, Diap2, Dic1, Dic3, Dic4, Dic61B, didum, Diedel, Diedel2, Dif, dikar, dimm,
DIP-alpha, Dip-B, DIP-beta, Dip-C, DIP-eta, DIP-gamma, DIP-zeta, DIP1, DIP2, Dis3, Dis3l2, disco, disco-r, dj-1beta, Dlc90F, dlg1, Dlg5, Dlic, Dlip1, Dlip2, Dlip3, Dll, dlp, dlt, DMAP1,
dmpd, dmrt93B, dmrt99B, dmt, Dmtn, Dnah3, DnaJ-1, DnaJ-60, DnaJ-H, DNAlig1, dnc, dnd, dnr1, dnt, Dnz1, Doa, Doc1, Doc2, Doc3, dock, dod, Dok, Dolk, dom, Dop1R1,
Dop1R2, Dop2R, dor, Dora, dos, Dp, Dp1, dpa, DPCoAC, Dph1, Dph2, Dph3, Dph4, Dpit47, Dpm1, Dpm2, Dpm3, dpn, dpp, Dpp10, dpr1, dpr11, dpr12, dpr13, dpr16,
dpr18, dpr19, dpr2, dpr20, dpr3, dpr5, dpr6, dpr8, dpy, Dr, Drak, Drat, drd, dre4, Dref, Drep2, Drep3, Drep4, Drgx, Drice, Drip, drk, drl, Drl-2, drm,
drn, Dro, Droj2, Dronc, drongo, drosha, Drp1, drpr, Drsl1, ds, Dscam1, Dscam3, Dscam4, dsd, dsf, dsx, dsx-c73A, Dtg, dtn, Dtwd2, Duba, DUBAI, Duox, dup, Dus2,
Dus3, Dus4, dUTPase, dve, dx, dy, Dyrk2, Dyrk3, Dyro, Dys, dysf, e, E(bx), E(Pc), e(r), E(spl)m2-BFM, E(spl)m3-HLH, E(spl)m8-HLH, E(spl)malpha-BFM, E(spl)mbeta-HLH, E(spl)mdelta-HLH, E(spl)mgamma-HLH, E(var)3-9, e(y)2, E(z),
E23, E2f1, E2f2, E5, Eaat1, Eaat2, Eaf, ear, eas, east, Eato, ebi, ebo, ec, ecd, Echs1, eco, EcR, Edem2, Edg91, edl, EDTP, eEF1alpha1, eEF1beta, eEF1delta,
eEF1gamma, eEF2, eEF5, eff, eg, Egfr, Egfrap, egg, egh, egl, Eglp1, Eglp4, Egm, egr, Eh, Ehbp1, eIF1, eIF1A, eIF2A, eIF2alpha, eIF2Bbeta, eIF2Bdelta, eIF2Bepsilon, eIF2Bgamma, eIF3a,
eIF3b, eIF3d1, eIF3e, eIF3f1, eIF3h, eIF3j, eIF3k, eIF3l, eIF3m, eIF4A, eIF4B, eIF4E1, eIF4E3, eIF4E6, eIF4EHP, eIF4G1, eIF4G2, eIF4H1, eIF5B, eIF6, Eip63E, Eip74EF, Eip75B, Eip78C, Eip93F,
elav, elB, Elba1, elfless, elg1, elgi, Elk, elm, Elo68alpha, EloA, EloB, Elovl7, Elp1, Elp2, Elp3, Elp4, Elp5, Elp6, ema, emb, emc, EMC1, EMC2A, EMC2B, EMC3,
EMC4, EMC5, EMC6, EMC7, EMC8-9, emp, EMRE, ems, en, ena, enc, EndoGI, endos, ENGase, Eno, enok, Enoph, ens, Ent1, Ent2, Epac, Epg5, Ephrin, Epp, Eps-15,
epsilonCOP, epsilonTry, Ercc1, eRF1, eRF3, ergic53, erm, ERp44, ERp60, ERR, esc, escl, esn, Est-Q, Esyt2, et, etaTry, Etfb, Etl1, Ets21C, Ets65A, Ets96B, Ets98B, eve, Evi5,
ewg, Exd2, exex, Exn, Exo70, exu, ey, eya, eyg, f, f-cup, Fa2h, fab1, faf, Faf2, Fak, fal, FAM21, Fam92, Fancd2, FANCI, Fancl, Fancm, FarO, Fas1,
Fas2, Fas3, FASN1, FASN2, Fatp1, Fatp2, Fatp3, fax, FBgn0001981, FBgn0003328, FBgn0003888, FBgn0004364, FBgn0010812, FBgn0014002, FBgn0015393, FBgn0019643, FBgn0021818, FBgn0022772, FBgn0025683, FBgn0026370, FBgn0027341, FBgn0027885, FBgn0028336, FBgn0028974, FBgn0028993,
FBgn0029082, FBgn0030170, FBgn0031629, FBgn0031821, FBgn0032361, FBgn0032906, FBgn0033075, FBgn0033356, FBgn0033359, FBgn0033465, FBgn0034496, FBgn0035416, FBgn0035707, FBgn0035987, FBgn0036660, FBgn0036998, FBgn0036999, FBgn0037636, FBgn0037645, FBgn0037726, FBgn0037744, FBgn0038002, FBgn0038035, FBgn0038341, FBgn0038421,
FBgn0038639, FBgn0039450, FBgn0040237, FBgn0050456, FBgn0050497, FBgn0052226, FBgn0053199, FBgn0082953, FBgn0082993, FBgn0086026, FBgn0086043, FBgn0086047, FBgn0086080, FBgn0086082, FBgn0259234, FBgn0259247, FBgn0259700, FBgn0259704, FBgn0259705, FBgn0259822, FBgn0259917, FBgn0259979, FBgn0260388, FBgn0260441, FBgn0261014,
FBgn0261353, FBgn0261381, FBgn0262511, FBgn0263039, FBgn0263740, FBgn0263755, FBgn0264751, FBgn0264816, FBgn0265180, FBgn0265182, FBgn0265186, FBgn0265193, FBgn0265434, FBgn0265988, FBgn0266441, FBgn0266452, FBgn0266526, FBgn0267040, FBgn0267727, FBgn0284250, FBgn0285962, fbl, Fbl6, fbp, Fbw5,
Fbxl4, Fbxl7, fd102C, fd59A, fd96Ca, fd96Cb, Fdh, fdl, Fdx2, FeCH, Fem-1, Fen1, feo, FER, Fer1, Fer1HCH, Fer2, Fer2LCH, Fer3, Fgop2, fh, Fhos, Fib, Fibp, Fic,
Fife, FIG4, Fim, fipi, firl, Fis1, Fit1, fiz, fj, Fkbp12, Fkbp14, Fkbp39, Fkbp59, fkh, fl(2)d, Flad2, flap, FLASH, flfl, fliI, flip, fln, flr, flw, Fmr1,
FMRFa, fng, Fntb, foi, fok, for, form3, FoxK, foxo, FoxP, Fpgs2, Fpps, fra, frc, FRG1, frj, Frl, Frq2, frtz, fru, fry, fs(1)h, fs(1)N, Fs(2)Ket, fsd,
Fsn, ftz, ftz-f1, fu, FucTB, Fum2, Fur1, fus, fusl, fuss, futsch, fw, fwd, fws, fy, fz, fz2, fz3, fz4, fzr2, fzy, g, G6P, G9a, Gad1,
Gal, Gale, galectin, Galk, galla-1, Galphai, Galphao, Galphaq, Galphas, GalT1, gammaCOP, gammaSnap2, gammaTub23C, gammaTub37C, GAPcenA, GAPsec, Gar1, garz, Gas41, Gasp, Gasz, GatA, GATAe, GatB, GatC,
gb, gbb, Gbeta13F, Gbeta5, Gbeta76C, Gbs-70E, Gbs-76A, GC, GC1, GC2, GCC88, gce, gcl, Gclc, Gclm, gcm, gcm2, Gcn5, Gcna, GCS2beta, gd, Gdap2, gdl, GEFmeso, geko,
Gel, gem, Gem2, Gem4b, geminin, Gen, Gfat2, Gfrl, gfzf, Gga, Ggamma1, Ggamma30A, Ggt-1, ghi, gig, GIIIspla2, GILT1, Gint3, Gip, gish, Git, Gk2, gkt, gl, GLaz,
GlcAT-S, GlcT, Gle1, glec, Glg1, Gli, GlnRS, glo, glob2, Glos, GLS, GluClalpha, GluProRS, GluRIIB, GluRIID, GluRS-m, Glut4EF, Glyat, Glyp, Glys, GM130, Gmap, Gmer, Gmppa, Gmppb,
gNacalpha, GNBP3, Gnpat, goe, gogo, gol, Golgin104, Golgin245, Golgin97, Gorab, Gos28, Got2, Gp150, Gp210, Gp93, Gpat4, Gpdh1, Gpo1, gpp, Gprk2, gprs, Gr21a, Gr22a, Gr28a, Gr28b,
Gr61a, Gr63a, Gr64e, Gr85a, Gr89a, Gr8a, Gr9a, Graf, GramD1B, grau, Grd, grh, grim, Grip, Grip128, Grip71, Grip84, Grip91, Grl65a, GrlHz, grn, grnd, gro, grp, Grp170,
grsm, Grx3, Gs2, gsb, gsb-n, Gsc, GstD1, GstD11, GstD9, GstE10, GstE12, GstE13, GstE14, GstE2, GstE7, GstO1, GstO3, GstT4, GstZ2, gt, Gtpx, gudu, Gug, gukh, gus,
GV1, gwl, Gyc76C, Gyc89Db, Gycalpha99B, Gycbeta100B, Gyf, gzl, H, h-cup, H15, H2.0, Hacd1, Hacd2, Hacl, haf, Hakai, ham, hang, Hap40, Hayan, hb, hbn, HBS1, hbt,
Hcf, HDAC1, HDAC3, HDAC4, HDAC6, Hdc, hdm, hebe, hec, heca, Hecw, Hel25E, Hel89B, Helz, Hem, HemK2, hep, heph, HERC2, Herc4, Herp, Hers, Hesr, Hex-A, Hex-C,
Hex-t1, Hexim, Hexo1, Hey, hfp, hfw, Hgsnat, HGTX, hh, Hibch, hid, Him, Hinfp, HINT1, HIP, Hip14, Hipk, HIPP1, Hira, His2A:CG33865, His2Av, His3.3A, His3.3B, His3:CG31613, His4:CG31611,
HisCl1, HisRS, hiw, Hk, hkb, HLH3B, HLH4C, Hmbs, HmgD, Hmgs, HmgZ, Hml, Hmt-1, Hmt4-20, Hmu, hmw, Hmx, Hnf4, hng1, hng2, hng3, HnRNP-K, Ho, hob, hoe1,
hoka, homer, hop, Hou, HP1b, HP1D3csd, HP5, Hpf1, Hph, hpo, hppy, hpRNA:CR18854, hpRNA:CR46342, HPS1, HPS4, Hr3, Hr38, Hr39, Hr4, Hr51, Hr78, Hr83, Hr96, Hrb27C, Hrb87F,
Hrb98DE, Hrd3, hrg, Hrs, hry, Hs2st, Hs3st-B, Hs6st, Hsc70-3, Hsc70-4, Hsc70-5, Hsdl2, Hsepi, Hsf, Hsl, Hsp110, Hsp22, Hsp60A, Hsp67Ba, Hsp67Bc, Hsp68, Hsp70Ba, Hsp83, HSPC300, hth,
htk, HtrA2, hts, htt, hyd, Hydr1, Hyls1, hyx, hzg, I-2, I-t, IA-2, Ibf1, Ibf2, Ice1, icln, ida, idc, Ide, Idgf5, Idh, Idh3a, Idh3b, Idh3g, Idi,
Ids, if, ifc, Ifrd1, IFT43, IFT52, igl, Ih, IKKbeta, IKKepsilon, IleRS, Ilk, Ilp1, Ilp2, Ilp5, IM18, IM33, imd, Imp, Impbeta11, ImpE1, ImpE2, ImpE3, ImpL2, inaE,
inaF-D, inc, Incenp, ind, Indy, ine, Ing5, Ino80, INPP5E, InR, insb, insc, IntS1, IntS10, IntS2, IntS6, IntS8, IntS9, inv, Invadolysin, Inx2, Inx3, Ip259, IP3K1, IP3K2,
IPIP, Ipk2, iPLA2-VIA, Ipo9, Ipp, Ir25a, Ir47a, Ir48b, Ir48c, Ir51b, Ir52a, Ir56c, Ir60e, Ir75c, Ir76a, Ir85a, Ir94f, Irc, Ire1, Iris, Irk1, Irk2, Irp-1A, IRSp53, IscU,
Isha, Ist1, Iswi, ItgaPS5, Itgbn, ITP, Itpr, jagn, janA, janB, jar, Jarid2, Jasper, jb, jbug, jeb, jef, jet, Jhbp4, Jhedup, Jheh1, Jheh2, jigr1, JIL-1, jim,
jing, JMJD6, JMJD7, Jon65Ai, Jon65Aii, Jon99Cii, jp, Jra, js, jumu, Jupiter, jus, jvl, Jwa, JYalpha, Kah, KaiR1D, kairos, Kal1, Kank, Kap-alpha1, Kap-alpha3, Kap3, kappaB-Ras, kappaTry,
kar, kat-60L1, Kat60, kat80, kay, kcc, KCNQ, KdelR, Kdm2, Kdm3, Kdm4B, Kdm5, kdn, Keap1, Kebab, kek1, kek2, kek3, kek5, kel, ken, kermit, key, Khc, Khc-73,
kibra, Kif3C, kipf, kirre, kis, kkv, klar, klg, Klp10A, Klp3A, Klp67A, Klp98A, klu, Kmn2, kmr, kn, kni, knk, knrl, ko, koi, kon, Kots, KP78a, KP78b,
Kpc1, Kpc2, Kr, Kr-h1, Kr-h2, kra, kraken, kri, krimp, Krn, KrT95D, krz, kst, Ktl, kto, ktub, Ku80, Kua, kud, kuk, Kul, kune, kuz, l(1)G0289, l(1)G0320,
l(2)05714, l(2)34Fd, l(2)37Cd, l(2)dtl, l(2)gd1, l(2)gl, l(2)k01209, l(2)k05819, l(2)k09022, l(2)k09848, l(2)k09913, l(2)k10201, l(2)SH0834, l(3)04053, l(3)05822, l(3)07882, l(3)73Ah, l(3)76BDm, l(3)L1231, l(3)mbt, l(3)neo38, l(3)psg2, L2HGDH, La, lab,
Lac, lace, Lam, Lamtor2, Lamtor3, Lamtor4, LanB1, LanB2, lap, Lap1, Lar, lark, larp, Larp4B, Larp7, Las, Lasp, lawc, laza, lbe, lbk, lbl, LBR, Lcp1Psi, Lcp2,
Lcp3, Lcp65Ad, Lcp9, lcs, Ldaf1, Ldh, lds, Leash, lectin-21Ca, lectin-22C, lectin-24Db, lectin-28C, lectin-29Ca, lectin-30A, lectin-46Ca, lectin-46Cb, Lerp, LeuRS, LeuRS-m, levy, Lgr1, Lgr4, Lhr, lic, lig,
lili, lilli, Lim1, Lim3, LIMK1, lin, lin-28, lin-52, link, Lint-O, Lip2, Liprin-alpha, Liprin-beta, Liprin-gamma, Lipt1, Lipt2, Lis-1, Lk6, Lkb1, LManIV, lmd, lmgA, lmgB, Lmpt, Lmx1a,
lncRNA:acal, lncRNA:cherub, lncRNA:CR13130, lncRNA:CR14310, lncRNA:CR30055, lncRNA:CR31044, lncRNA:CR31386, lncRNA:CR31781, lncRNA:CR31840, lncRNA:CR32027, lncRNA:CR32111, lncRNA:CR32160, lncRNA:CR32385, lncRNA:CR32582, lncRNA:CR32636, lncRNA:CR32658, lncRNA:CR33963, lncRNA:CR33987, lncRNA:CR34046, lncRNA:CR40172, lncRNA:CR42491, lncRNA:CR42549, lncRNA:CR42646, lncRNA:CR42651, lncRNA:CR42657,
lncRNA:CR42719, lncRNA:CR42721, lncRNA:CR42861, lncRNA:CR42874, lncRNA:CR43126, lncRNA:CR43130, lncRNA:CR43146, lncRNA:CR43148, lncRNA:CR43166, lncRNA:CR43242, lncRNA:CR43256, lncRNA:CR43258, lncRNA:CR43274, lncRNA:CR43285, lncRNA:CR43287, lncRNA:CR43300, lncRNA:CR43303, lncRNA:CR43314, lncRNA:CR43356, lncRNA:CR43411, lncRNA:CR43418, lncRNA:CR43424, lncRNA:CR43431, lncRNA:CR43434, lncRNA:CR43436,
lncRNA:CR43453, lncRNA:CR43455, lncRNA:CR43492, lncRNA:CR43494, lncRNA:CR43498, lncRNA:CR43604, lncRNA:CR43611, lncRNA:CR43612, lncRNA:CR43626, lncRNA:CR43643, lncRNA:CR43644, lncRNA:CR43648, lncRNA:CR43650, lncRNA:CR43651, lncRNA:CR43654, lncRNA:CR43655, lncRNA:CR43656, lncRNA:CR43686, lncRNA:CR43700, lncRNA:CR43704, lncRNA:CR43706, lncRNA:CR43715, lncRNA:CR43716, lncRNA:CR43717, lncRNA:CR43718,
lncRNA:CR43721, lncRNA:CR43724, lncRNA:CR43769, lncRNA:CR43785, lncRNA:CR43804, lncRNA:CR43808, lncRNA:CR43817, lncRNA:CR43823, lncRNA:CR43826, lncRNA:CR43837, lncRNA:CR43857, lncRNA:CR43859, lncRNA:CR43874, lncRNA:CR43882, lncRNA:CR43884, lncRNA:CR43890, lncRNA:CR43899, lncRNA:CR43900, lncRNA:CR43907, lncRNA:CR43910, lncRNA:CR43911, lncRNA:CR43914, lncRNA:CR43930, lncRNA:CR43943, lncRNA:CR43951,
lncRNA:CR43952, lncRNA:CR43962, lncRNA:CR43963, lncRNA:CR43969, lncRNA:CR43983, lncRNA:CR43985, lncRNA:CR43988, lncRNA:CR43989, lncRNA:CR43994, lncRNA:CR43995, lncRNA:CR44016, lncRNA:CR44032, lncRNA:CR44033, lncRNA:CR44034, lncRNA:CR44051, lncRNA:CR44060, lncRNA:CR44066, lncRNA:CR44068, lncRNA:CR44078, lncRNA:CR44091, lncRNA:CR44092, lncRNA:CR44103, lncRNA:CR44126, lncRNA:CR44129, lncRNA:CR44133,
lncRNA:CR44146, lncRNA:CR44149, lncRNA:CR44150, lncRNA:CR44178, lncRNA:CR44180, lncRNA:CR44191, lncRNA:CR44196, lncRNA:CR44199, lncRNA:CR44202, lncRNA:CR44203, lncRNA:CR44204, lncRNA:CR44206, lncRNA:CR44209, lncRNA:CR44221, lncRNA:CR44225, lncRNA:CR44226, lncRNA:CR44236, lncRNA:CR44256, lncRNA:CR44269, lncRNA:CR44272, lncRNA:CR44273, lncRNA:CR44274, lncRNA:CR44277, lncRNA:CR44294, lncRNA:CR44298,
lncRNA:CR44299, lncRNA:CR44307, lncRNA:CR44316, lncRNA:CR44320, lncRNA:CR44331, lncRNA:CR44333, lncRNA:CR44334, lncRNA:CR44335, lncRNA:CR44337, lncRNA:CR44338, lncRNA:CR44339, lncRNA:CR44352, lncRNA:CR44361, lncRNA:CR44365, lncRNA:CR44371, lncRNA:CR44379, lncRNA:CR44392, lncRNA:CR44400, lncRNA:CR44410, lncRNA:CR44415, lncRNA:CR44417, lncRNA:CR44421, lncRNA:CR44440, lncRNA:CR44441, lncRNA:CR44444,
lncRNA:CR44448, lncRNA:CR44458, lncRNA:CR44461, lncRNA:CR44480, lncRNA:CR44489, lncRNA:CR44498, lncRNA:CR44499, lncRNA:CR44506, lncRNA:CR44511, lncRNA:CR44526, lncRNA:CR44531, lncRNA:CR44536, lncRNA:CR44543, lncRNA:CR44551, lncRNA:CR44552, lncRNA:CR44553, lncRNA:CR44556, lncRNA:CR44560, lncRNA:CR44562, lncRNA:CR44563, lncRNA:CR44567, lncRNA:CR44568, lncRNA:CR44580, lncRNA:CR44583, lncRNA:CR44586,
lncRNA:CR44589, lncRNA:CR44591, lncRNA:CR44593, lncRNA:CR44594, lncRNA:CR44619, lncRNA:CR44630, lncRNA:CR44638, lncRNA:CR44641, lncRNA:CR44644, lncRNA:CR44649, lncRNA:CR44662, lncRNA:CR44667, lncRNA:CR44670, lncRNA:CR44677, lncRNA:CR44682, lncRNA:CR44683, lncRNA:CR44688, lncRNA:CR44689, lncRNA:CR44712, lncRNA:CR44713, lncRNA:CR44714, lncRNA:CR44717, lncRNA:CR44721, lncRNA:CR44727, lncRNA:CR44728,
lncRNA:CR44733, lncRNA:CR44738, lncRNA:CR44741, lncRNA:CR44744, lncRNA:CR44745, lncRNA:CR44747, lncRNA:CR44749, lncRNA:CR44753, lncRNA:CR44754, lncRNA:CR44758, lncRNA:CR44759, lncRNA:CR44762, lncRNA:CR44763, lncRNA:CR44766, lncRNA:CR44769, lncRNA:CR44770, lncRNA:CR44771, lncRNA:CR44772, lncRNA:CR44773, lncRNA:CR44779, lncRNA:CR44780, lncRNA:CR44783, lncRNA:CR44784, lncRNA:CR44785, lncRNA:CR44786,
lncRNA:CR44805, lncRNA:CR44809, lncRNA:CR44810, lncRNA:CR44813, lncRNA:CR44814, lncRNA:CR44816, lncRNA:CR44824, lncRNA:CR44826, lncRNA:CR44830, lncRNA:CR44831, lncRNA:CR44832, lncRNA:CR44842, lncRNA:CR44852, lncRNA:CR44857, lncRNA:CR44858, lncRNA:CR44860, lncRNA:CR44867, lncRNA:CR44868, lncRNA:CR44893, lncRNA:CR44895, lncRNA:CR44898, lncRNA:CR44904, lncRNA:CR44905, lncRNA:CR44912, lncRNA:CR44913,
lncRNA:CR44914, lncRNA:CR44917, lncRNA:CR44918, lncRNA:CR44924, lncRNA:CR44930, lncRNA:CR44933, lncRNA:CR44938, lncRNA:CR44939, lncRNA:CR44944, lncRNA:CR44945, lncRNA:CR44950, lncRNA:CR44952, lncRNA:CR44953, lncRNA:CR44965, lncRNA:CR44966, lncRNA:CR44973, lncRNA:CR44978, lncRNA:CR44985, lncRNA:CR44991, lncRNA:CR44993, lncRNA:CR44994, lncRNA:CR44997, lncRNA:CR45010, lncRNA:CR45013, lncRNA:CR45018,
lncRNA:CR45029, lncRNA:CR45036, lncRNA:CR45040, lncRNA:CR45048, lncRNA:CR45054, lncRNA:CR45109, lncRNA:CR45113, lncRNA:CR45114, lncRNA:CR45156, lncRNA:CR45165, lncRNA:CR45168, lncRNA:CR45169, lncRNA:CR45176, lncRNA:CR45178, lncRNA:CR45183, lncRNA:CR45184, lncRNA:CR45187, lncRNA:CR45200, lncRNA:CR45201, lncRNA:CR45204, lncRNA:CR45212, lncRNA:CR45215, lncRNA:CR45217, lncRNA:CR45221, lncRNA:CR45223,
lncRNA:CR45228, lncRNA:CR45229, lncRNA:CR45232, lncRNA:CR45234, lncRNA:CR45237, lncRNA:CR45243, lncRNA:CR45247, lncRNA:CR45262, lncRNA:CR45265, lncRNA:CR45266, lncRNA:CR45267, lncRNA:CR45269, lncRNA:CR45274, lncRNA:CR45276, lncRNA:CR45277, lncRNA:CR45279, lncRNA:CR45282, lncRNA:CR45289, lncRNA:CR45290, lncRNA:CR45291, lncRNA:CR45292, lncRNA:CR45297, lncRNA:CR45298, lncRNA:CR45303, lncRNA:CR45312,
lncRNA:CR45314, lncRNA:CR45320, lncRNA:CR45321, lncRNA:CR45324, lncRNA:CR45327, lncRNA:CR45337, lncRNA:CR45338, lncRNA:CR45347, lncRNA:CR45348, lncRNA:CR45352, lncRNA:CR45355, lncRNA:CR45359, lncRNA:CR45361, lncRNA:CR45363, lncRNA:CR45365, lncRNA:CR45373, lncRNA:CR45375, lncRNA:CR45379, lncRNA:CR45382, lncRNA:CR45387, lncRNA:CR45388, lncRNA:CR45393, lncRNA:CR45400, lncRNA:CR45409, lncRNA:CR45411,
lncRNA:CR45421, lncRNA:CR45422, lncRNA:CR45432, lncRNA:CR45433, lncRNA:CR45442, lncRNA:CR45444, lncRNA:CR45446, lncRNA:CR45449, lncRNA:CR45453, lncRNA:CR45455, lncRNA:CR45459, lncRNA:CR45463, lncRNA:CR45465, lncRNA:CR45472, lncRNA:CR45475, lncRNA:CR45478, lncRNA:CR45502, lncRNA:CR45503, lncRNA:CR45507, lncRNA:CR45511, lncRNA:CR45514, lncRNA:CR45517, lncRNA:CR45522, lncRNA:CR45523, lncRNA:CR45529,
lncRNA:CR45552, lncRNA:CR45559, lncRNA:CR45566, lncRNA:CR45569, lncRNA:CR45577, lncRNA:CR45580, lncRNA:CR45582, lncRNA:CR45585, lncRNA:CR45586, lncRNA:CR45591, lncRNA:CR45593, lncRNA:CR45594, lncRNA:CR45597, lncRNA:CR45607, lncRNA:CR45609, lncRNA:CR45610, lncRNA:CR45613, lncRNA:CR45618, lncRNA:CR45624, lncRNA:CR45625, lncRNA:CR45630, lncRNA:CR45631, lncRNA:CR45632, lncRNA:CR45634, lncRNA:CR45636,
lncRNA:CR45637, lncRNA:CR45638, lncRNA:CR45639, lncRNA:CR45640, lncRNA:CR45641, lncRNA:CR45642, lncRNA:CR45643, lncRNA:CR45649, lncRNA:CR45650, lncRNA:CR45658, lncRNA:CR45659, lncRNA:CR45660, lncRNA:CR45661, lncRNA:CR45664, lncRNA:CR45669, lncRNA:CR45672, lncRNA:CR45677, lncRNA:CR45681, lncRNA:CR45684, lncRNA:CR45685, lncRNA:CR45687, lncRNA:CR45700, lncRNA:CR45703, lncRNA:CR45704, lncRNA:CR45710,
lncRNA:CR45711, lncRNA:CR45717, lncRNA:CR45718, lncRNA:CR45723, lncRNA:CR45724, lncRNA:CR45725, lncRNA:CR45732, lncRNA:CR45740, lncRNA:CR45741, lncRNA:CR45744, lncRNA:CR45750, lncRNA:CR45754, lncRNA:CR45761, lncRNA:CR45805, lncRNA:CR45824, lncRNA:CR45883, lncRNA:CR45887, lncRNA:CR45901, lncRNA:CR45906, lncRNA:CR45911, lncRNA:CR45915, lncRNA:CR45916, lncRNA:CR45917, lncRNA:CR45918, lncRNA:CR45919,
lncRNA:CR45920, lncRNA:CR45936, lncRNA:CR45937, lncRNA:CR45939, lncRNA:CR45956, lncRNA:CR45958, lncRNA:CR45962, lncRNA:CR45963, lncRNA:CR45966, lncRNA:CR45973, lncRNA:CR45975, lncRNA:CR45985, lncRNA:CR45996, lncRNA:CR45997, lncRNA:CR46001, lncRNA:CR46004, lncRNA:CR46006, lncRNA:CR46008, lncRNA:CR46009, lncRNA:CR46010, lncRNA:CR46011, lncRNA:CR46013, lncRNA:CR46017, lncRNA:CR46032, lncRNA:CR46041,
lncRNA:CR46052, lncRNA:CR46056, lncRNA:CR46060, lncRNA:CR46062, lncRNA:CR46075, lncRNA:CR46085, lncRNA:CR46088, lncRNA:CR46090, lncRNA:CR46095, lncRNA:CR46098, lncRNA:CR46111, lncRNA:CR46119, lncRNA:CR46120, lncRNA:CR46130, lncRNA:CR46203, lncRNA:CR46205, lncRNA:CR46206, lncRNA:CR46211, lncRNA:CR46216, lncRNA:CR46217, lncRNA:CR46219, lncRNA:CR46221, lncRNA:CR46229, lncRNA:CR46230, lncRNA:CR46235
